Set: Tuberculous uveitis
Species: Homo sapiens
Database: Enrichr library Rare Diseases AutoRIF Gene Lists
Set type: genes associated with a disease
Resource: https://amp.pharm.mssm.edu/geneshot/

Genes (86):
GRN, ACE, CD68, NPL, NOD2, POMC, CD69, RPE, CD4, MARCO, CAD, NTM, MOG, ERG, CTLA4, LTB, MSC, HLA-B, CXCL1, MIOS, LEPR, MYD88, CCL4, CIC, TLR4,
REN, TLR2, DEK, CTNS, SRI, MALL, CCL5, HLA-A, IRF3, PTS, PSCA, VEGFA, NODAL, IL17C, BAD, TLE5, CXCL9, POLE, TLR9, TLR3, IK, HRC, CYP3A4, MIP, STAR,
HP, TANK, DBT, RHO, AIRE, CXCL12, CASP3, KY, BOLL, KIT, TST, ANG, EMB, C3, NFATC1, IFI30, CSF3R, TNF, FAS, CD40, IL18, MAL, ADA, CXCL8, CCR7,
CD14, CRP, GAN, SST, BCR, HLA-DRB1, CCL2, CXCL10, HSF2, ABO, ERAS
